Organism: Mus musculus
Source: Gene Ontology annotations
Aspect: biological process
Evidence codes: IDA direct assay; IEA electronic annotation; ISO sequence orthology

Genes annotated directly (5):
- Acat1 (acetyl-Coenzyme A acetyltransferase 1): involved in, IEA; ISO
- Acly (ATP citrate lyase): involved in, IEA; ISO
- Crot (carnitine O-octanoyltransferase): involved in, IDA PMID:15492013
- Hmgcr (3-hydroxy-3-methylglutaryl-Coenzyme A reductase): involved in, IEA
- Mccc2 (methylcrotonoyl-Coenzyme A carboxylase 2 (beta)): involved in, ISO; IEA

Further genes annotated to more specific terms (17):
Vnn1, Pank4, Ppcs, Nudt19, Pank1, Slc25a42, Dcakd, Ppcdc, Coasy, Nudt7, Enpp1, Nudt8, Acot7, Pank2, Slc25a16, Alpi, Pank3

GO term: coenzyme A metabolic process
The chemical reactions and pathways involving coenzyme A, 3'-phosphoadenosine-(5')diphospho(4')pantatheine, an acyl carrier in many acylation and acyl-transfer reactions in which the intermediate is a thiol ester.
Identifier: GO:0015936
Synonyms: CoA metabolism; coenzyme A metabolism
Parent terms: is a nucleoside phosphate metabolic process; is a sulfur compound metabolic process; is a purine-containing compound metabolic process
Child terms with annotated genes: coenzyme A biosynthetic process (12); coenzyme A catabolic process (7)
